SMAD3 (Homo sapiens): relations recorded in curated interaction databases

SMAD3 interacts with AATF (IntAct/BioGRID) [PMID 21988832]; ACTB (IntAct/BioGRID/HPRD) [PMID 15527767]; ACVR1B (BioGRID) [PMID 9892009]; AGL (IntAct) [PMID 15527767]; AHSG (IntAct/BioGRID) [PMID 20360068]; AKT1 (IntAct/BioGRID/HPRD) [PMID 16362038, 25241761]; ALG3 (HPRD) [PMID 15761153]; ALKBH2 (BioGRID) [PMID 35831314]; ANAPC10 (BIND/BioGRID/HPRD) [PMID 15144564, 35831314]; ANK3 (BIND/IntAct/BioGRID/HPRD) [PMID 15231748]; ANXA7 (BioGRID) [PMID 26496610]; AP2B1 (DIP) [PMID 26680585]; APLP2 (IntAct) [PMID 32814053]; APMAP (BioGRID) [PMID 21988832]; APOB (BioGRID) [PMID 21988832]; APP (IntAct/BioGRID/HPRD) [PMID 12099698, 21832049, 32814053, 35831314]; AR (BioGRID/HPRD) [PMID 11248024, 11280774, 11707452, 12226080]; ARHGEF6 (BIND/HPRD) [PMID 15761153]; ARHGEF7 (BIND/IntAct) [PMID 15761153, 18729074]; ARID1A (BioGRID) [PMID 18003620]; ARID1B (BioGRID) [PMID 35831314]; ARIH2 (HPRD) [PMID 15231748]; ASCC1 (IntAct/BioGRID) [PMID 26496610]; ASXL2 (BioGRID) [PMID 34392614]; ATF2 (BioGRID/HPRD) [PMID 10085140].
SMAD3 interacts with ATF3 (BioGRID/HPRD) [PMID 12718878, 20930144]; ATG16L1 (BioGRID) [PMID 30196744]; ATXN2L (IntAct/BioGRID) [PMID 18729074]; AXIN1 (IntAct/HPRD) [PMID 11438668, 16601693]; AXIN2 (HPRD) [PMID 11438668]; BACH1 (BioGRID) [PMID 23737527]; BAG3 (BioGRID) [PMID 23824909]; BAG6 (IntAct/BioGRID) [PMID 26496610]; BLZF1 (IntAct/BioGRID) [PMID 25416956, 25910212, 32296183]; BMP7 (BioGRID) [PMID 20093492]; BPTF (BioGRID) [PMID 18974875]; BRCA1 (BIND/BioGRID/HPRD) [PMID 15735739, 19768112]; BRCA2 (BIND/BioGRID/HPRD) [PMID 12165866]; BTRC (BioGRID/HPRD) [PMID 11359933, 14988407]; BUB3 (IntAct/BioGRID) [PMID 18729074]; C1orf116 (IntAct/BioGRID) [PMID 18729074]; CAMK2A (IntAct) [PMID 32814053]; CAMK2G (IntAct/BioGRID/HPRD) [PMID 11027280, 25241761]; CASP1 (IntAct) [PMID 32814053]; CBL (BioGRID) [PMID 22310290]; CCDC198 (IntAct/BioGRID) [PMID 32296183]; CCDC33 (IntAct/BioGRID) [PMID 25416956, 25910212, 31515488, 32296183]; CCNT1 (IntAct) [PMID 19914168]; CD6 (BioGRID) [PMID 33961781]; CDC16 (BioGRID/HPRD) [PMID 11691834].
SMAD3 interacts with CDC25A (IntAct/BioGRID/HPRD) [PMID 15798217, 21988832]; CDC27 (BioGRID/HPRD) [PMID 11691834]; CDH1 (BioGRID) [PMID 35831314]; CDK11A (IntAct/BioGRID) [PMID 18729074]; CDK2 (BIND/IntAct/BioGRID/HPRD) [PMID 15241418, 25241761]; CDK4 (BIND/IntAct/BioGRID/HPRD) [PMID 15241418, 25241761]; CDK8 (BioGRID) [PMID 19914168]; CDK9 (IntAct/BioGRID) [PMID 19914168]; CDKN1A (BioGRID) [PMID 22995475]; CEBPA (BioGRID) [PMID 12524424]; CEBPB (IntAct/BioGRID/HPRD) [PMID 12202226, 12524424]; CEBPD (BioGRID) [PMID 12524424]; CFDP1 (IntAct/BioGRID/HPRD) [PMID 15231748]; CFH (BioGRID) [PMID 21988832]; CFLAR (IntAct/BioGRID) [PMID 21988832]; CHD8 (IntAct/BioGRID) [PMID 18729074]; CHRD (IntAct/BioGRID) [PMID 21988832]; CHUK (IntAct/DIP/BioGRID) [PMID 18268325]; CIC (BioGRID) [PMID 29844126]; CITED2 (BioGRID) [PMID 16619037]; CLASRP (BIND/HPRD) [PMID 15761153]; COL5A1 (IntAct/BioGRID) [PMID 26496610]; CORO1A (BioGRID) [PMID 21988832]; CPSF7 (IntAct/BioGRID) [PMID 25416956, 25910212, 31515488]; CPTP (IntAct/BioGRID) [PMID 21988832].
SMAD3 interacts with CREBBP (BIND/BioGRID/HPRD) [PMID 9679056, 9679060, 10497242, 14691252, 15467747, 15750622 and 8 more]; CRX (IntAct/BioGRID) [PMID 25910212]; CSH1 (HPRD) [PMID 15231748]; CSH2 (BIND/BioGRID/HPRD) [PMID 15231748]; CSMD1 (IntAct) [PMID 22538441]; CSNK1D (IntAct/BioGRID) [PMID 18729074, 19139564, 32814053]; CSNK1G2 (BioGRID) [PMID 18794808]; CTCF (BioGRID/HPRD) [PMID 12099698, 20427289, 35831314]; CTNNB1 (BioGRID/HPRD) [PMID 12000714, 20571128, 21965288, 22241478, 27684187, 35831314]; CUL1 (BioGRID/HPRD) [PMID 11359933, 15798217, 35831314]; CXXC5 (IntAct/BioGRID/HPRD) [PMID 15231748]; CYP11A1 (BIND/IntAct/BioGRID/HPRD) [PMID 15231748]; DAB2 (IntAct/BioGRID/HPRD) [PMID 11387212]; DACH1 (IntAct/BioGRID/HPRD) [PMID 14525983]; DCAF4 (BioGRID) [PMID 30945288]; DCAF7 (IntAct/BioGRID) [PMID 18729074]; DDR1 (BioGRID) [PMID 35831314]; DDX3X (BioGRID) [PMID 18729074]; DDX3Y (BioGRID) [PMID 18729074]; DDX4 (BioGRID) [PMID 18729074]; DDX5 (IntAct/DIP/BioGRID/HPRD) [PMID 15464984, 18548003, 19917253]; DEDD (IntAct/BioGRID) [PMID 20553715]; DHX16 (IntAct/BioGRID) [PMID 26496610]; DHX8 (IntAct/BioGRID) [PMID 18729074]; DNAJA2 (IntAct/BioGRID) [PMID 18729074].
SMAD3 interacts with DNAJB4 (BioGRID) [PMID 21988832]; DNAJB5 (IntAct/BioGRID) [PMID 23414517]; DNMT3L (BioGRID) [PMID 24952347]; DOCK6 (IntAct/BioGRID) [PMID 26496610]; DOCK9 (IntAct/BioGRID) [PMID 18729074]; DROSHA (IntAct/DIP) [PMID 18548003]; DVL1 (BioGRID/HPRD) [PMID 12650946, 15888125]; DVL2 (IntAct) [PMID 22609948]; DYRK1A (IntAct/BioGRID) [PMID 18729074]; E2F4 (BioGRID/HPRD) [PMID 12150994]; E2F5 (HPRD) [PMID 12150994]; EBI3 (IntAct/BioGRID/HPRD) [PMID 15231748]; EID2 (BioGRID/HPRD) [PMID 14612439]; EIF4B (IntAct/BioGRID) [PMID 19917253, 26496610]; EIF4ENIF1 (BIND/IntAct/BioGRID) [PMID 14651998, 26496610]; ELAC2 (BioGRID) [PMID 16636667]; EP300 (BIND/BioGRID/HPRD) [PMID 9679056, 9843571, 10497242, 10575014, 11058129, 11134049 and 16 more]; EPAS1 (IntAct/BioGRID/HPRD) [PMID 15231748, 21057546, 25241761]; EPB41 (HPRD) [PMID 15527767]; EPB41L5 (IntAct/BioGRID) [PMID 18729074]; ERBIN (IntAct/BioGRID/HPRD) [PMID 12650946, 17591701, 18003620, 18729074]; ESR1 (BioGRID/HPRD) [PMID 11555647, 20207742]; ESR2 (HPRD) [PMID 11555647]; ETS1 (IntAct/BioGRID/HPRD) [PMID 11590145, 15001984, 25241761]; EVA1B (BioGRID) [PMID 33961781].
SMAD3 interacts with EZH2 (BioGRID) [PMID 27634302, 30779601]; FAM131B (BioGRID) [PMID 33961781]; FAM83G (IntAct/BioGRID) [PMID 18729074]; FAM90A1 (IntAct/BioGRID) [PMID 32296183]; FBLN1 (IntAct/BioGRID) [PMID 21988832]; FBXO3 (BIND) [PMID 15761153]; FHL1 (BioGRID) [PMID 19139564]; FHL2 (BioGRID) [PMID 19139564]; FHL3 (BioGRID) [PMID 19139564]; FLI1 (IntAct/BioGRID) [PMID 20211142]; FLNA (BIND/IntAct/BioGRID/HPRD) [PMID 15231748]; FOS (BioGRID/HPRD) [PMID 9732876, 21829441]; FOSB (HPRD) [PMID 10220381, 10942775]; FOXA1 (IntAct) [PMID 18003659]; FOXG1 (HPRD) [PMID 11387330]; FOXH1 (BIND/IntAct/BioGRID/HPRD) [PMID 9858566, 15084259, 15750622, 21828274, 32296183]; FOXL2 (BioGRID) [PMID 19106105]; FOXM1 (BioGRID) [PMID 24382352]; FOXO1 (BIND/BioGRID/HPRD) [PMID 15084259]; FOXO3 (BIND/IntAct/BioGRID/HPRD) [PMID 15084259, 21532621, 24920680, 35831314]; FOXO4 (BIND/IntAct/BioGRID/HPRD) [PMID 15084259]; FRRS1L (BIND) [PMID 15761153]; FUBP1 (IntAct/BioGRID) [PMID 26496610]; FURIN (BioGRID) [PMID 33961781]; GAS2L1 (IntAct/BioGRID) [PMID 26496610].
SMAD3 interacts with GDI2 (IntAct/BioGRID) [PMID 26496610]; GGA1 (BIND/IntAct/BioGRID/HPRD) [PMID 15231748]; GIT2 (IntAct/BioGRID) [PMID 21988832]; GLI2 (IntAct) [PMID 25670079]; GLI3 (HPRD) [PMID 9843199]; GMDS (IntAct/BioGRID) [PMID 26496610]; GMEB1 (BIND/IntAct/BioGRID/HPRD) [PMID 15231748]; GPALPP1 (IntAct/BioGRID) [PMID 26496610]; GRB2 (IntAct) [PMID 17474147]; GRIP1 (BioGRID) [PMID 16423881]; GSC (BIND/HPRD) [PMID 15761153]; GSK3B (BioGRID) [PMID 18172167, 21310903]; GTF2IRD1 (HPRD) [PMID 15527767]; HAX1 (HPRD) [PMID 14651998]; HDAC1 (BioGRID) [PMID 10575014, 11306568, 35831314]; HDAC3 (IntAct) [PMID 19032343]; HDAC4 (BioGRID) [PMID 15990875]; HDAC5 (BioGRID) [PMID 15990875]; HEY1 (BIND/IntAct/BioGRID/HPRD) [PMID 15231748]; HEYL (BIND/IntAct/BioGRID/HPRD) [PMID 15231748]; HGS (BioGRID/HPRD) [PMID 11094085]; HIF1A (IntAct/BioGRID) [PMID 11486006, 12228247, 14741200, 28471448]; HIF1AN (IntAct) [PMID 14638857]; HINT3 (BioGRID) [PMID 33961781]; HIPK2 (BioGRID) [PMID 12874272].
SMAD3 interacts with HIVEP1 (BIND/IntAct/BioGRID/HPRD) [PMID 15231748, 21988832]; HMGA2 (BioGRID/HPRD) [PMID 18832382, 35831314]; HNF4A (BioGRID/HPRD) [PMID 10995777, 12631740]; HNRNPK (IntAct/BioGRID) [PMID 21988832]; HOXC11 (IntAct/BioGRID) [PMID 20211142]; HP (BioGRID) [PMID 21988832]; HSPA1A (IntAct) [PMID 18729074]; HSPA1B (IntAct) [PMID 18729074]; HSPA4 (BioGRID/HPRD) [PMID 12963786, 18729074]; HTT (IntAct/BioGRID) [PMID 26496610]; HYAL2 (BioGRID) [PMID 27845895]; ID1 (BioGRID) [PMID 33990575]; IFITM3 (HPRD) [PMID 14651998]; IGF1R (BioGRID) [PMID 35831314]; IL36RN (IntAct) [PMID 15527767]; IL37 (IntAct/HPRD) [PMID 15527767, 20935647]; IP6K3 (IntAct/BioGRID) [PMID 26496610]; IPO8 (IntAct) [PMID 17785517]; IQSEC2 (IntAct/BioGRID) [PMID 26496610]; IRF7 (BioGRID) [PMID 14729983, 35792897]; IRS1 (IntAct/BioGRID) [PMID 18729074]; ISL1 (IntAct/BioGRID) [PMID 21988832]; ITCH (IntAct/BioGRID) [PMID 15051726, 37219487]; ITGB1 (BioGRID) [PMID 35831314]; ITGB4 (IntAct/BioGRID) [PMID 18729074].
SMAD3 interacts with JPH1 (IntAct) [PMID 15527767]; JPH3 (IntAct/HPRD) [PMID 15527767, 32814053]; JUN (BioGRID/HPRD) [PMID 9732876, 10220381, 10871633, 10903323, 10995748, 11306568 and 2 more]; JUNB (BioGRID/HPRD) [PMID 10220381, 10903323, 11402315, 11423983, 15084595]; JUND (BioGRID/HPRD) [PMID 10220381, 10942775, 35831314]; KANSL1 (BIND/IntAct/BioGRID) [PMID 15231748]; KAT2A (BioGRID) [PMID 15009097]; KAT2B (BioGRID/HPRD) [PMID 11058129, 15009097, 15994459, 22995475]; KAT6A (BioGRID) [PMID 34392614]; KCTD16 (BioGRID) [PMID 33961781]; KDM2A (BIND/IntAct/BioGRID/HPRD) [PMID 15231748]; KDM5C (BioGRID) [PMID 18078810]; KDM6B (BioGRID) [PMID 20571128]; KLF5 (BioGRID) [PMID 19419955]; KMT2B (BIND/IntAct/BioGRID/HPRD) [PMID 15231748]; KPNB1 (BioGRID/HPRD) [PMID 10846168, 11294908]; KRT10 (IntAct/HPRD) [PMID 15527767]; KRT2 (HPRD) [PMID 15527767]; LACRT (IntAct/BioGRID) [PMID 26186194, 28514442, 33961781]; LBP (BioGRID) [PMID 21988832]; LCK (BioGRID) [PMID 16806069]; LDLRAD4 (IntAct/BioGRID) [PMID 26186194, 28514442, 33961781]; LEF1 (BIND/BioGRID/HPRD) [PMID 10890911, 15750622]; LEMD3 (IntAct/BioGRID) [PMID 18729074, 19917253, 20360068, 26186194, 26496610, 27703004 and 2 more]; LINC00941 (BioGRID) [PMID 35977942].
SMAD3 interacts with LMNA (HPRD) [PMID 15527767]; LRCH1 (IntAct/BioGRID) [PMID 18729074]; LSR (BioGRID) [PMID 33961781]; MAFK (BioGRID) [PMID 23737527]; MAGI2 (HPRD) [PMID 10681527]; MAP2K3 (BIND/BioGRID) [PMID 15761153, 27684187]; MAP3K7 (IntAct/BioGRID/HPRD) [PMID 9380693, 25241761]; MAPK1 (IntAct/BioGRID/HPRD) [PMID 16156666, 18729074, 19914168]; MAPK14 (HPRD) [PMID 14512875]; MAPK8 (IntAct/BioGRID/HPRD) [PMID 10601313, 25241761]; MAPK9 (HPRD) [PMID 15326485]; MAX (BIND/IntAct/BioGRID/HPRD) [PMID 12551947, 12808131, 25241761]; MBD1 (BIND/HPRD) [PMID 15231748]; MCM3AP (IntAct/BioGRID/HPRD) [PMID 15231748]; MDM4 (BioGRID/HPRD) [PMID 12483531]; MECOM (BIND/BioGRID/HPRD) [PMID 9665135, 15849193, 15897867, 23858473]; MED15 (IntAct/BioGRID/HPRD) [PMID 12167862]; MED16 (BioGRID) [PMID 27703004]; MED24 (BioGRID) [PMID 12167862]; MED4 (BioGRID) [PMID 27703004]; MED6 (BioGRID) [PMID 12167862]; MEN1 (BioGRID/HPRD) [PMID 11274402]; MEOX2 (IntAct/BioGRID) [PMID 25416956, 25910212]; METTL14 (BioGRID) [PMID 29489750]; METTL3 (BioGRID) [PMID 29489750].
SMAD3 interacts with MRTFA (BioGRID) [PMID 21965288]; MTA2 (BioGRID) [PMID 35831314]; MTF2 (BIND/IntAct/BioGRID/HPRD) [PMID 15231748]; MTMR4 (IntAct) [PMID 20061380]; MYC (BIND/BioGRID/HPRD) [PMID 11804592, 12808131, 16785237]; MYD88 (IntAct/BioGRID) [PMID 21988832]; MYO5B (HPRD) [PMID 15527767]; MYOCD (BioGRID) [PMID 16224064]; MYOD1 (HPRD) [PMID 11711431]; NAA15 (BioGRID) [PMID 35831314]; NCOA1 (BioGRID) [PMID 16423881]; NCOA3 (BioGRID) [PMID 18003620]; NCOA6 (BIND/IntAct/BioGRID/HPRD) [PMID 15231748]; NEDD4 (IntAct/BioGRID) [PMID 15496141, 19953087, 21685363, 32296183, 37219487]; NEDD4L (IntAct/DIP/BioGRID) [PMID 15496141, 19917253, 22921829, 24071738, 26555259]; NEDD9 (BIND/IntAct/BioGRID/HPRD) [PMID 11118211, 15051726, 15144564, 22609948]; NF2 (BioGRID) [PMID 26549023]; NFIA (BioGRID) [PMID 18215124]; NFIC (BioGRID) [PMID 22195013]; NFYC (BioGRID/HPRD) [PMID 12023901]; NHERF2 (IntAct/BioGRID) [PMID 18729074]; NHSL3 (BIND) [PMID 15231748]; NKX2-1 (IntAct) [PMID 18003659]; NOTCH1 (BioGRID/HPRD) [PMID 14638857]; NOTCH4 (BioGRID/HPRD) [PMID 16007227].
SMAD3 interacts with NPM1 (BioGRID) [PMID 12527889]; NR3C1 (BioGRID/HPRD) [PMID 10518526, 12902338]; NR4A1 (BioGRID) [PMID 21988832, 33990575]; NT5DC3 (BioGRID) [PMID 35831314]; NUP153 (BioGRID/HPRD) [PMID 12917407]; NUP214 (BIND/BioGRID/HPRD) [PMID 12917407]; OPA1 (IntAct/BioGRID) [PMID 18729074]; OTUB1 (BioGRID) [PMID 24071738]; OVOL2 (BioGRID) [PMID 35484112]; P3H1 (IntAct/BioGRID) [PMID 26496610]; PABPC1 (IntAct/BioGRID) [PMID 18729074]; PAEP (IntAct/HPRD) [PMID 15527767]; PAPPA (BIND/IntAct/BioGRID/HPRD) [PMID 15231748]; PARD3 (BioGRID/HPRD) [PMID 12650946]; PARP1 (BioGRID) [PMID 35831314]; PARP4 (BioGRID) [PMID 21988832]; PAX6 (BioGRID) [PMID 17251190]; PAX8 (HPRD) [PMID 14623893]; PCDH1 (BIND/IntAct/BioGRID/HPRD) [PMID 15231748]; PCK2 (IntAct/BioGRID) [PMID 21988832]; PDLIM5 (BioGRID) [PMID 32737199]; PDZRN3 (BIND) [PMID 15231748]; PEX6 (BIND/HPRD) [PMID 14651998]; PHC2 (IntAct/BioGRID) [PMID 25416956, 25910212]; PIAS2 (BioGRID) [PMID 16777850].
SMAD3 interacts with PIAS3 (BioGRID/HPRD) [PMID 14691252]; PIAS4 (BioGRID/HPRD) [PMID 12815042, 12904571]; PIK3CA (BioGRID) [PMID 16806069]; PIK3R1 (IntAct) [PMID 32814053]; PIN1 (IntAct/BioGRID) [PMID 19122240, 19920136, 21685363, 21988832]; PITX1 (BioGRID) [PMID 18339718]; PITX2 (BioGRID) [PMID 18339718]; PJA1 (IntAct/BioGRID) [PMID 18729074]; PKHD1 (BioGRID/HPRD) [PMID 12650946]; PLAG1 (BIND/IntAct/BioGRID/HPRD) [PMID 15231748]; PLAGL1 (BIND/IntAct/BioGRID/HPRD) [PMID 15231748]; PLEKHA4 (BioGRID) [PMID 31091453]; PLG (BioGRID) [PMID 21988832]; PML (BIND/BioGRID/HPRD) [PMID 12527889, 15356634]; POLR2G (IntAct/BioGRID) [PMID 26496610]; PPARG (BioGRID) [PMID 21664967, 31023188]; PPIE (BioGRID) [PMID 27684187]; PPIL2 (IntAct/BioGRID) [PMID 26496610]; PPM1A (IntAct/HPRD) [PMID 16751101]; PPP1R12C (IntAct/BioGRID) [PMID 21988832]; PPP2R1A (IntAct/BioGRID/HPRD) [PMID 15231748]; PPP2R2B (BIND) [PMID 15761153]; PPP2R2D (BIND) [PMID 15761153]; PRCP (IntAct/BioGRID) [PMID 26496610]; PRDM16 (BioGRID) [PMID 19049980].
SMAD3 interacts with PRDM4 (IntAct/BioGRID) [PMID 15231748]; PRKACA (IntAct) [PMID 32814053]; PRKAR1B (HPRD) [PMID 14966294, 18467503]; PRKAR2A (HPRD) [PMID 14966294]; PRKDC (BioGRID) [PMID 35831314]; PRKN (BioGRID) [PMID 35256949, 35509820]; PRMT5 (IntAct) [PMID 19032343]; PRNP (BioGRID) [PMID 36543142]; PROX1 (BioGRID) [PMID 21988832]; PRTN3 (IntAct/BioGRID/HPRD) [PMID 15527767]; PSMB1 (IntAct/BioGRID) [PMID 32296183]; PSMD11 (IntAct/BioGRID/HPRD) [PMID 15231748]; PSPC1 (IntAct/BioGRID) [PMID 18729074]; PTPN6 (IntAct/BioGRID) [PMID 18729074]; RAB11FIP5 (IntAct/BioGRID) [PMID 18729074]; RAB38 (BIND/HPRD) [PMID 15761153]; RAN (IntAct) [PMID 29748336]; RANBP3 (IntAct) [PMID 21960005]; RANBP9 (IntAct/BioGRID/HPRD) [PMID 15231748]; RARA (BioGRID) [PMID 12527889]; RARG (HPRD) [PMID 14603262]; RASD2 (BIND/HPRD) [PMID 15761153]; RASL12 (BIND/HPRD) [PMID 15761153]; RBBP5 (BioGRID) [PMID 27566588]; RBBP6 (IntAct/BioGRID) [PMID 26496610].
SMAD3 interacts with RBL1 (BioGRID/HPRD) [PMID 12150994]; RBM14 (BioGRID) [PMID 35831314]; RBM15 (BioGRID) [PMID 21965288]; RBM4 (IntAct/BioGRID) [PMID 26496610]; RBPMS (IntAct/BioGRID) [PMID 27107012]; RBX1 (BioGRID/HPRD) [PMID 11359933, 35831314]; RCAN2 (HPRD) [PMID 15231748]; RCVRN (IntAct/BioGRID) [PMID 21988832]; RELA (IntAct/BioGRID) [PMID 21988832, 35831314]; RELB (BioGRID) [PMID 29146913]; RGCC (BioGRID) [PMID 21990365]; RGS3 (BIND) [PMID 15761153]; RIGI (BioGRID) [PMID 32513696]; RIOK2 (IntAct/BioGRID) [PMID 21988832]; RIPK1 (BioGRID) [PMID 35831314]; RIT1 (BIND) [PMID 15761153]; RNF111 (BioGRID/HPRD) [PMID 14657019, 16601693, 17591695, 18451154, 18950738, 23530056]; RNF31 (IntAct/BioGRID) [PMID 21988832]; RNMT (BioGRID) [PMID 35831314]; ROCK1 (IntAct/BioGRID) [PMID 26496610]; RPA1 (IntAct/BioGRID) [PMID 21988832]; RPL3 (IntAct/BioGRID) [PMID 18729074]; RPL4 (IntAct/BioGRID) [PMID 18729074]; RPLP0 (BIND/IntAct/BioGRID/HPRD) [PMID 15231748]; RPSAP15 (BioGRID) [PMID 18729074].
SMAD3 interacts with RRAS2 (BIND/BioGRID/HPRD) [PMID 15761153]; RUNX1 (BioGRID) [PMID 10531362, 15897867]; RUNX2 (BioGRID/HPRD) [PMID 10531362, 10962029, 15084595, 21986102]; RUNX3 (BioGRID/HPRD) [PMID 10531362, 15138260, 27497248]; S100A4 (BioGRID) [PMID 20070253]; SAP130 (BIND/IntAct/BioGRID/HPRD) [PMID 15231748]; SBK3 (IntAct/BioGRID) [PMID 32296183]; SECISBP2L (BIND) [PMID 15231748]; SERTAD1 (IntAct/BioGRID) [PMID 21988832]; SETD2 (IntAct/BioGRID) [PMID 21988832]; SF3A1 (HPRD) [PMID 15527767]; SF3B2 (BIND) [PMID 14651998]; SH2D2A (BioGRID) [PMID 16806069]; SIK3 (IntAct/BioGRID) [PMID 18729074]; SIN3A (BioGRID) [PMID 11306568, 35831314]; SKI (BIND/IntAct/BioGRID/HPRD) [PMID 10485843, 10575014, 10811875, 11306568, 12154125, 12426322 and 13 more]; SKIL (BIND/IntAct/BioGRID/HPRD) [PMID 10531062, 11306568, 11691834, 12426322, 12764135, 15231748 and 3 more]; SKOR2 (HPRD) [PMID 16200078]; SKP1 (BioGRID/HPRD) [PMID 11359933, 35831314]; SLC25A12 (IntAct/BioGRID) [PMID 18729074]; SLC39A10 (IntAct/BioGRID) [PMID 26496610]; SMAD1 (BIND/BioGRID/HPRD) [PMID 9111321, 15761153, 18729074]; SMAD2 (BIND/IntAct/BioGRID/HPRD) [PMID 9111321, 9311995, 12543979, 12700238, 15356634, 15761153 and 11 more]; SMAD4 (BIND/IntAct/BioGRID/HPRD) [PMID 9111321, 9311995, 9732876, 9892009, 10092624, 10220381 and 65 more]; SMAD5 (BioGRID) [PMID 18729074].
SMAD3 interacts with SMAD6 (HPRD) [PMID 16601693]; SMAD7 (BioGRID/HPRD) [PMID 16601693, 26555259]; SMAD9 (IntAct/BioGRID/HPRD) [PMID 15231748, 26186194, 28514442, 33961781]; SMARCA4 (BioGRID) [PMID 18003620, 35831314]; SMARCC1 (BioGRID) [PMID 18003620, 35831314]; SMARCC2 (BioGRID) [PMID 18003620, 35831314]; SMURF1 (BIND/IntAct/BioGRID/HPRD) [PMID 15221015, 15231748, 15761153, 28839186, 35126820]; SMURF2 (BIND/IntAct/BioGRID/HPRD) [PMID 11016919, 11158580, 11389444, 15221015, 15761153, 18729074 and 7 more]; SNF8 (BioGRID) [PMID 35831314]; SNRNP70 (IntAct/BioGRID/HPRD) [PMID 15231748]; SNW1 (BIND/IntAct/BioGRID/HPRD) [PMID 11278756, 18729074]; SOX9 (BioGRID) [PMID 15623506]; SP1 (BioGRID/HPRD) [PMID 10878024, 11114293, 11432852, 12228247, 15242331, 15339794 and 5 more]; SPTBN1 (BioGRID/HPRD) [PMID 12543979]; SQOR (IntAct/BioGRID) [PMID 18729074]; SQSTM1 (BIND/IntAct/BioGRID/HPRD) [PMID 15761153, 21988832]; SREBF2 (BIND/IntAct/BioGRID/HPRD) [PMID 15527767]; SRY (IntAct/BioGRID/HPRD) [PMID 15527767]; SS18L1 (IntAct/BioGRID) [PMID 20211142]; ST6GALNAC2 (BIND/IntAct/BioGRID) [PMID 15231748]; STRAP (BioGRID/HPRD) [PMID 10757800]; STUB1 (BioGRID/HPRD) [PMID 14701756, 32737199]; STX18 (IntAct/BioGRID) [PMID 26496610]; STXBP2 (IntAct/BioGRID) [PMID 26496610]; SUB1 (BioGRID) [PMID 35831314].
SMAD3 interacts with SUV39H1 (BioGRID) [PMID 21862595]; SUZ12 (BioGRID) [PMID 27634302]; SVEP1 (IntAct/BioGRID/HPRD) [PMID 15231748]; TAF1 (BioGRID) [PMID 27703004]; TAF2 (BioGRID) [PMID 27703004]; TAF7 (IntAct/BioGRID) [PMID 26496610]; TANK (IntAct/BioGRID) [PMID 21988832]; TBC1D10A (BioGRID) [PMID 26496610]; TBX3 (IntAct/BioGRID) [PMID 26496610]; TCF12 (IntAct/BioGRID) [PMID 21828274]; TCP1 (IntAct/BioGRID) [PMID 18729074]; TDP2 (IntAct/BioGRID) [PMID 21988832]; TEKT4 (IntAct/BioGRID) [PMID 25416956]; TF (BioGRID) [PMID 21988832]; TFDP1 (HPRD) [PMID 12150994]; TFE3 (BioGRID/HPRD) [PMID 10557285, 12551947]; TGFB1 (BioGRID/HPRD) [PMID 12099698, 27684187]; TGFB1I1 (BIND/BioGRID) [PMID 14755691, 15561701]; TGFBR1 (BIND/BioGRID/HPRD) [PMID 8774881, 9311995, 11438668, 12543979, 14512875, 16601693 and 3 more]; TGFBR2 (BIND/BioGRID/HPRD) [PMID 8774881, 35721120]; TGIF1 (IntAct/BioGRID) [PMID 11306568, 11427533, 32814053]; TGIF2 (BioGRID/HPRD) [PMID 11427533]; TGM2 (IntAct/BioGRID/HPRD) [PMID 15231748]; TLE5 (IntAct/BioGRID) [PMID 25416956, 25910212, 31515488]; TLR4 (BioGRID) [PMID 21988832].
SMAD3 interacts with TMED1 (IntAct/BioGRID/HPRD) [PMID 15231748]; TMEM192 (BioGRID) [PMID 33961781]; TOB1 (BioGRID/HPRD) [PMID 11163184, 16890162]; TP53 (IntAct/BioGRID/HPRD) [PMID 12732139, 19345189, 24157709]; TP73 (HPRD) [PMID 12732139]; TPM3 (HPRD) [PMID 15527767]; TRIB3 (BioGRID) [PMID 21896644]; TRIM24 (BioGRID) [PMID 34392614]; TRIM25 (BioGRID) [PMID 29117863]; TRIM33 (IntAct/BioGRID) [PMID 16751102, 18003620, 19917253, 21597466, 22196728, 24382352 and 2 more]; TRIM35 (BIND) [PMID 15761153]; TRIM62 (BioGRID) [PMID 23838884]; TRIM67 (BioGRID) [PMID 36215168]; TRIP4 (BioGRID) [PMID 27684187]; TSC2 (BioGRID/HPRD) [PMID 15066998]; TSC22D4 (IntAct/BioGRID) [PMID 21988832]; U2AF2 (IntAct/BioGRID) [PMID 18729074]; UBC (IntAct) [PMID 22045334]; UBL4A (IntAct/BioGRID) [PMID 26496610]; UBQLN4 (BioGRID) [PMID 21988832]; UCHL1 (BioGRID) [PMID 32371398]; UCHL5 (BioGRID) [PMID 16027725, 27604640]; UGT1A10 (BioGRID) [PMID 33961781]; USP15 (BioGRID) [PMID 21947082, 22344298, 26455393, 36213818]; USP2 (BioGRID) [PMID 29490279].
SMAD3 interacts with USP7 (IntAct/BioGRID) [PMID 18729074, 21988832, 34580281]; USP9X (BioGRID) [PMID 19135894]; VAMP1 (BIND) [PMID 15761153]; VAV2 (IntAct/BioGRID) [PMID 18729074]; VDR (BIND/IntAct/BioGRID/HPRD) [PMID 10037600, 11278756]; VIM (HPRD) [PMID 15527767]; VSIR (IntAct/BioGRID/HPRD) [PMID 15231748]; WDR75 (IntAct/BioGRID) [PMID 26496610]; WEE1 (BIND/HPRD) [PMID 15761153]; WWOX (BioGRID) [PMID 24330518, 27845895]; WWP1 (IntAct/BioGRID) [PMID 15221015, 15359284, 25416956, 25910212, 26496610, 32296183]; WWP2 (BIND/IntAct/BioGRID) [PMID 15761153, 18729074, 21258410, 21516116, 23938591, 25910212]; XPO6 (BioGRID) [PMID 19917253]; XRCC5 (BioGRID) [PMID 35831314]; XRCC6 (BIND/IntAct/BioGRID/HPRD) [PMID 15231748, 35831314]; YAP1 (BioGRID) [PMID 19914168]; YBX1 (HPRD) [PMID 12917425]; YTHDF2 (IntAct/BioGRID) [PMID 18729074]; YY1 (IntAct/BioGRID) [PMID 12808092, 18729074]; ZBTB16 (IntAct/BioGRID/HPRD) [PMID 15231748]; ZBTB3 (IntAct/BioGRID) [PMID 20211142]; ZC3H12A (IntAct/BioGRID) [PMID 21988832]; ZCCHC14 (BioGRID) [PMID 21988832]; ZDHHC4 (HPRD) [PMID 15527767]; ZEB1 (BioGRID/HPRD) [PMID 12743038, 20514018].
SMAD3 interacts with ZEB2 (IntAct/BioGRID/HPRD) [PMID 10400677, 12743038, 15231748, 16061479]; ZFHX3 (BioGRID) [PMID 35831314]; ZFP69B (BioGRID) [PMID 33961781]; ZFYVE9 (BIND/IntAct/BioGRID/HPRD) [PMID 9865696, 12154125, 15231748, 15356634, 18729074, 25502805 and 6 more]; ZMIZ1 (BioGRID) [PMID 16777850]; ZMYM2 (BIND/HPRD) [PMID 14651998]; ZMYND11 (BioGRID) [PMID 21988832]; ZNF251 (BIND) [PMID 15231748]; ZNF329 (IntAct/BioGRID/HPRD) [PMID 15231748]; ZNF774 (IntAct/BioGRID) [PMID 32296183]; ZNF8 (HPRD) [PMID 12370310]; ZNF83 (BIND/IntAct/BioGRID/HPRD) [PMID 15231748]; ZRANB1 (BioGRID) [PMID 35944360].
SMAD3 is in a complex with ANAPC10 (CORUM) [PMID 15144564]; ARID1B (CORUM) [PMID 16751102]; AXIN1 (CORUM) [PMID 11438668]; BRCA1 (CORUM) [PMID 15735739]; BTRC (CORUM) [PMID 11359933]; CDH1 (CORUM) [PMID 15144564]; CREBBP (CORUM) [PMID 11752591, 16751102, 17283070, 17719560]; CTCF (CORUM) [PMID 12099698]; CUL1 (CORUM) [PMID 11359933]; E2F4 (CORUM) [PMID 12150994]; E2F5 (CORUM) [PMID 12150994]; EP300 (CORUM) [PMID 11752591, 14691252, 17719560]; FOS (CORUM) [PMID 9732876]; FOSB (CORUM) [PMID 10942775]; FOXG1 (CORUM) [PMID 15084259]; FOXO1 (CORUM) [PMID 15084259]; FOXO3 (CORUM) [PMID 15084259]; FOXO4 (CORUM) [PMID 15084259]; HDAC1 (CORUM) [PMID 10575014, 11752591]; JUN (CORUM) [PMID 9732876, 10220381]; JUND (CORUM) [PMID 10942775]; NCOA3 (CORUM) [PMID 16751102]; NCOR1 (CORUM) [PMID 10485843]; NEDD9 (CORUM) [PMID 15144564]; NKX2-1 (IntAct) [PMID 14681455, 25060702].
SMAD3 is in a complex with PIAS3 (CORUM) [PMID 14691252]; PML (CORUM) [PMID 15356634]; RBL1 (CORUM) [PMID 12150994]; RBX1 (CORUM) [PMID 11359933]; SIN3A (CORUM) [PMID 10575014]; SKI (CORUM) [PMID 10485843, 10575014, 11752591, 17283070]; SKIL (CORUM) [PMID 11389444, 11752591]; SKP1 (CORUM) [PMID 11359933]; SMAD2 (IntAct/CORUM) [PMID 14681455, 15356634, 16322555, 16751102, 35359452]; SMAD4 (IntAct/CORUM) [PMID 9732876, 10220381, 10575014, 10942775, 11432852, 11752591 and 11 more]; SMARCA4 (CORUM) [PMID 11752591, 16751102, 17719560]; SMARCC1 (CORUM) [PMID 16751102]; SMARCC2 (CORUM) [PMID 16751102]; SMURF2 (CORUM) [PMID 11389444]; SP1 (CORUM) [PMID 11432852]; TFDP1 (CORUM) [PMID 12150994]; TGFBR1 (CORUM) [PMID 8774881, 11438668]; TGFBR2 (CORUM) [PMID 8774881]; TRIM33 (CORUM) [PMID 16751102]; WWTR1 (CORUM) [PMID 18568018]; ZFYVE9 (CORUM) [PMID 15356634].